microRNA set: Collecting duct acid secretion
Species: Mus musculus
Database: miEAA, KEGG mature

microRNAs (15):
mmu-let-7b-5p, mmu-miR-124-3p, mmu-miR-181a-5p, mmu-miR-19b-3p, mmu-miR-204-5p, mmu-miR-211-5p, mmu-miR-26a-5p, mmu-miR-27a-3p, mmu-miR-30e-5p, mmu-miR-324-3p, mmu-miR-425-5p, mmu-miR-489-3p, mmu-miR-667-3p, mmu-miR-7b-5p, mmu-miR-9-5p
